GO term: adenine nucleotide transmembrane transporter activity
Species: Saccharomyces cerevisiae S288C
Database: Gene Ontology annotations
Description: Enables the transfer of adenine nucleotides (AMP, ADP, and ATP) from one side of a membrane to the other.
Identifier: GO:0000295
Parent terms: is a purine nucleotide transmembrane transporter activity
Child terms with annotated genes: ATP transmembrane transporter activity (7); ADP transmembrane transporter activity (7); 3'-phosphoadenosine 5'-phosphosulfate transmembrane transporter activity (1); NAD transmembrane transporter activity (2); 5'-adenylyl sulfate transmembrane transporter activity (1)
Aspect: molecular function
Evidence codes: IDA direct assay; IMP mutant phenotype

Genes annotated directly (1):
- ANT1 (Ant1p): enables, IMP PMID:11390660; IDA PMID:11566870

Further genes annotated to more specific terms (9):
PET9, AAC3, SAL1, MRX21, YEA6, YIA6, AAC1, ODC1, ODC2
